Organism: Danio rerio
Source: FishEnrichr library GO Biological Process 2018
Set type: genes annotated to a Gene Ontology biological process

Genes (10):
e2f7, e2f8, her2, hes3, ldb1a, LOC101884037, pparda, ppardb, setdb2, six6b

Gene list: her1
